# PMC4991939-NIHMS3940-supplement-Supplementary Table1.Xlsx-Coding only-ABL1 ABL1

Organism: Homo sapiens
Source: Enrichr library Rummagene kinases
Set type: gene sets mined from supplementary tables of open-access papers
Resource: https://rummagene.com/

Genes (105):
ABL1, ADAR, ADARB2, ADGRL3, ASXL1, ATM, BCOR, BCORL1, BRAF, CBL, CD44, CDH23, CDKN2A, CDKN2B, CEBPA, CHD2, CNOT3, CREBBP, CRLF2, CSF1R, CSMD3, DDX3X, DNMT3A, DNMT3B, EBF1,
ECT2L, EED, EGR2, EP300, EZH2, FBXW7, FLT3, GATA1, GATA2, GATA3, GLI1, GLI2, HELLS, HNRNPA1, HNRNPA1L2, HNRNPA1L3, HNRNPR, HRAS, HYDIN, IDH1, IDH2, IKZF1, IL3RA, IL7R, JAK1,
JAK2, JAK3, KIT, KLHL6, KMT2A, KRAS, LRP1B, MECOM, MED12, MLH1, MPL, MSH2, MSH6, MUC2, MUC4, MYD88, NF1, NOTCH1, NPM1, NRAS, NXF1, PAX5, PCLO, PDGFRA, PDGFRB,
PHF6, PIK3CA, PIM1, POT1, PTEN, PTPN11, RELN, RIMS2, ROR1, RUNX1, SEMG1, SEMG2, SF3B1, SI, SIRPA, SLC4A10, SMC3, SMO, SRSF2, SUZ12, SYK, TBL1XR1, TET2, TP53, TP53INP1,
TTN, U2AF1, UMODL1, WT1, XPO1

Study: PMC4991939
